GO term: transmembrane protein transporter activity
Species: Bos taurus
Database: Gene Ontology annotations
Description: Enables the transfer of a protein from one side of a membrane to the other.
Identifier: GO:0008320
Synonyms: protein transmembrane transporter activity
Parent terms: is a macromolecule transmembrane transporter activity; is a protein transporter activity
Aspect: molecular function
Evidence codes: IBA biological aspect of ancestor; IEA electronic annotation; ISS sequence or structural similarity

Genes annotated directly (11):
- A0AAF6YN83: enables, IEA
- BLOC1S3 (biogenesis of lysosomal organelles complex 1 subunit 3): enables, IEA
- PEX13 (peroxisomal biogenesis factor 13): enables, ISS
- SEC61A1 (SEC61 translocon subunit alpha 1): enables, IBA
- SEC61A2 (SEC61 translocon subunit alpha 2): enables, IBA
- SEC61G (SEC61 translocon subunit gamma): enables, IEA; ISS; IBA
- SEC62 (SEC62 homolog, preprotein translocation factor): enables, IBA
- TIMM17A (translocase of inner mitochondrial membrane 17A): enables, IEA
- TIMM17B (translocase of inner mitochondrial membrane 17B): contributes to, IBA | enables, IEA
- TMED10 (transmembrane p24 trafficking protein 10): enables, ISS; IEA
- TOMM22 (translocase of outer mitochondrial membrane 22): contributes to, IBA

Genes annotated directly: enables, IEA; IBA (4):
TIMM22, TIMM23, TOMM40, TOMM40L
